Organism: Saccharomyces cerevisiae S288C
Source: Gene Ontology annotations
Aspect: cellular component
Evidence codes: IBA biological aspect of ancestor; IDA direct assay

Genes annotated directly (3):
- MPC1 (pyruvate transporter MPC1): part of, IDA PMID:25672363
- MPC2 (mitochondrial pyruvate carrier): part of, IDA PMID:25672363; IBA
- MPC3 (mitochondrial pyruvate carrier): part of, IDA PMID:25672363; IBA

Further genes annotated to more specific terms (38):
- AFG3 (AAA family ATPase AFG3)
- SSC1 (Hsp70 family ATPase SSC1)
- MGR3 (Mgr3p)
- PAM18 (Pam18p)
- YTA12 (m-AAA protease subunit YTA12)
- SOM1 (Som1p)
- TIM54 (Tim22-complex subunit TIM54)
- MDJ2 (Mdj2p)
- MIC12 (Mic12p)
- INA17 (Ina17p)
- TIM17 (protein transporter TIM17)
- RCI50 (Rci50p)
- MIC60 (Mic60p)
- SDH3 (succinate dehydrogenase cytochrome b subunit SDH3)
- MGR2 (Mgr2p)
- PHB2 (prohibitin subunit PHB2)
- TIM18 (Tim18p)
- TIM10 (protein transporter TIM10)
- MIC27 (Mic27p)
- MGR1 (Mgr1p)
- MGE1 (mitochondrial nucleotide exchange factor MGE1)
- TIM44 (protein translocase subunit TIM44)
- PHB1 (prohibitin subunit PHB1)
- MIC26 (Mic26p)
- TIM21 (Tim21p)
- TIM12 (Tim12p)
- MIC19 (Mic19p)
- MIC10 (Mic10p)
- TIM9 (protein transporter TIM9)
- PAM17 (Pam17p)
- IMP1 (endopeptidase catalytic subunit IMP1)
- TIM50 (protein translocase subunit TIM50)
- YME1 (i-AAA protease YME1)
- PAM16 (import motor complex subunit PAM16)
- TIM23 (protein transporter TIM23)
- IMP2 (endopeptidase catalytic subunit)
- INA22 (Ina22p)
- TIM22 (translocation channel protein TIM22)

GO term: inner mitochondrial membrane protein complex
Any protein complex that is part of the inner mitochondrial membrane.
Identifier: GO:0098800
Parent terms: is a membrane protein complex; is a mitochondrial protein-containing complex; part of mitochondrial inner membrane
Child terms with annotated genes: PAM complex, Tim23 associated import motor (7); TIM23 mitochondrial import inner membrane translocase complex (12); m-AAA complex (2); i-AAA complex (4); mitochondrial prohibitin complex (2); mitochondrial inner membrane peptidase complex (3); TIM22 mitochondrial import inner membrane insertion complex (7); MICOS complex (6); INA complex (2); mitochondrial inner membrane assembly complex (2); mitochondrial pyruvate carrier complex (3)
